Organism: Homo sapiens
Source: DoRothEA, low-confidence levels D and E
Confidence scale: A (highest, curated) to E (lowest, predicted from motifs or co-expression)

Confidence E, positive mode of regulation (922):
AAR2, AARS1, ABCA5, ABCB8, ABCC1, ABCD1, ABCF2, ABHD17A, ABL1, ACACA, ACLY, ACOT2, ACOT7, ACTL10, ACTR1A, ADISSP, ADRM1, AKT1, AKT1S1, ALDH16A1, ALG3, ALYREF, ANAPC11, ANO8, ANTKMT,
AP1B1, AP1M1, AP2A1, AP2A2, AP2M1, AP3D1, AP5B1, APEX2, APRT, ARF1, ARF3, ARFRP1, ARHGAP35, ARHGDIA, ARHGEF18, ARMC5, ARMC6, ASB6, ATAD3A, ATG9A, ATN1, ATP13A1, ATP13A2, ATP6V0D1, ATXN2L,
ATXN7L3, AURKAIP1, AXIN1, B2M, B3GALT6, B3GAT3, B4GALT2, B4GALT7, BAG6, BAP1, BCAR1, BCKDK, BCL2L2, BCL7B, BCL9L, BCR, BICRA, BLTP2, BMP1, BOK, BOP1, BPNT2, BRD3OS, BRD4, BRPF1,
BTBD2, BYSL, C11orf24, C12orf43, C14orf119, C19orf12, C19orf47, C1orf122, C1orf216, C1QBP, C8orf33, CABIN1, CACTIN, CAD, CAMK1, CAMTA2, CANT1, CAPN15, CARM1, CBARP, CBX6, CCAR2, CCDC107, CCDC124, CCDC137,
CCDC186, CCDC28A, CCDC85B, CCDC86, CCDC97, CCM2, CCNQ, CCT3, CCT5, CCT7, CD2BP2, CDC42EP1, CDK11B, CDK4, CDR2L, CENPB, CEP170B, CEP89, CFAP157, CFL1, CHERP, CHMP1A, CHMP5, CHMP6, CHMP7,
CHPF, CHPF2, CHST14, CIAPIN1, CIC, CISD3, CLCN7, CLEC16A, CLPB, CLPP, CLPTM1, CLPTM1L, CLTB, CLUH, CNP, COA4, COL4A2, COLGALT1, COMMD5, COMT, COPE, COPG1, CRAMP1, CREB3, CRELD2,
CSNK1G2, CSRNP2, CTBP1, CTDNEP1, CTDP1, CTPS1, CTTN, CTU1, CTU2, CUEDC1, CUEDC2, CUL1, CYBC1, CYREN, DAB2IP, DAXX, DAZAP1, DBN1, DBNDD2, DDA1, DDX19A, DDX39A, DDX49, DDX54, DEAF1,
DEDD, DENND1A, DENND4B, DESI1, DGKQ, DGKZ, DHX30, DHX34, DHX37, DIMT1, DLG4, DLGAP4, DMAC2, DMWD, DNAAF5, DNAJA3, DNAJC11, DNAJC5, DNMT1, DOHH, DOT1L, DPH2, DPM2, DPP3, DPP9,
DRAP1, DRG2, DUS3L, DUSP23, DUSP3, DVL1, DVL3, E2F4, E2F6, E4F1, EBNA1BP2, ECE2, EEF1D, EEF2KMT, EEFSEC, EFTUD2, EHMT1, EI24, EIF3B, EIF4G1, EIF6, ELAC2, ELAVL1, ELFN1, ELK1,
EMC10, EMC6, EMILIN1, EML3, ENDOG, ENTR1, ENTREP3, EPN1, EPS15L1, ERH, ERI3, ESRRA, ESS2, EVI5L, EXOSC4, EXTL3, FAAP100, FAAP20, FAM174C, FAM193A, FAM20C, FAM219A, FAM222B, FAM89B, FARSA,
FASN, FASTKD4, FBRS, FBRSL1, FBXL18, FBXL19, FBXL8, FBXO46, FBXW5, FCHO2, FIZ1, FJX1, FKRP, FLAD1, FLII, FLOT1, FOXK2, FOXP4, FPGS, FRMD8, FTSJ3, FURIN, FXR2, G6PC3, GADD45GIP1,
GALNT2, GART, GAS2L1, GATAD2A, GATD1, GCN1, GFOD2, GIPC1, GIT1, GLYR1, GMEB2, GNA11, GNA12, GNB2, GOLGA3, GORASP1, GOSR2, GPAA1, GPAT4, GPATCH4, GPC1, GPR137, GPS1, GPX1, GRB2,
GRINA, GRK6, GRWD1, GSK3A, GTF2F1, GTF3A, GTF3C1, GTPBP6, GUK1, GYS1, H2AX, HARS1, HCFC1, HDAC4, HDHD5, HEATR1, HELZ2, HES6, HGH1, HGS, HIRA, HM13, HMG20B, HNRNPA0, HNRNPAB,
HNRNPM, HOMER3, HPS1, HRAS, HSPA4, HSPBP1, IFITM3, IFRD2, IKBKG, ILF3, ILRUN, IMP4, IMPDH1, IMPDH2, INF2, INO80, INPP5E, INTS1, INTS15, INTS5, IP6K1, IPO13, IPO9, IQCE, IRAK1,
IRF2BP1, IRF2BPL, ITPK1, JMJD4, JMJD8, JOSD2, KATNB1, KCTD15, KCTD17, KCTD2, KCTD5, KHSRP, KIAA0930, KIAA2013, KIF1C, KLC2, KLF16, KLHL25, KMT2B, KPNA6, KRI1, KXD1, LAGE3, LETM1, LIMK1,
LMAN2, LMBRD1, LMNB2, LONP1, LRFN3, LRFN4, LRP10, LRP3, LRRC14, LRRC41, LRRC47, LRRC59, LRRC8A, LRWD1, LTBR, LTV1, LYPLA2, LYPLAL1, LYRM4, LZTR1, MAEA, MAP1S, MAP2K2, MAP2K7, MAP3K10,
MAP3K11, MAP4, MAP7D1, MAPK7, MAPKAP1, MARK2, MAZ, MBD1, MBD3, MCOLN1, MCRIP1, MED15, MED16, MED19, MED22, MED24, METTL1, MFSD12, MGAT1, MGAT2, MGRN1, MICALL1, MICALL2, MIER2, MIF,
MLF2, MLLT1, MLXIP, MMP15, MOB3A, MON1A, MON1B, MPG, MPV17L2, MRM1, MRPL12, MRPL20, MRPL24, MRPL28, MRPL36, MRPL4, MRPS12, MRPS15, MRPS17, MRTFA, MRTO4, MTA1, MTG2, MTLN, MTOR,
MUS81, MYBBP1A, MYO9B, MYPOP, NAA10, NACC1, NACC2, NADK, NAT10, NCDN, NCLN, NCOA5, NCOR2, NCS1, NDST1, NECTIN1, NEIL2, NELFB, NELFE, NF2, NFIC, NFKBIB, NGRN, NHP2, NIBAN2,
NKIRAS2, NLE1, NLGN2, NME1, NME2, NMT1, NOC2L, NOC4L, NOL6, NOMO1, NOP2, NOP56, NOTCH1, NPHP4, NPLOC4, NPRL3, NR1H2, NRBP1, NRSN2, NSMF, NSUN5, NT5C3B, NUBP2, NUP188, NUP62,
NUP88, NUTF2, ODF2, OGDH, OGFOD1, OPA3, ORAI2, OSBPL5, PACS1, PACS2, PANK4, PCBP1, PCNX3, PDAP1, PDCD11, PDCD6, PDF, PDRG1, PDXP, PEDS1, PEF1, PEPD, PES1, PEX2, PEX26,
PFAS, PFDN6, PFN1, PGAM5, PGAP6, PGP, PHRF1, PIAS4, PIEZO1, PIGQ, PIN1, PINX1, PIP4K2B, PIP5K1C, PISD, PKD1, PLCB3, PLEC, PLEKHJ1, PLEKHM1, PLEKHM2, PLOD3, PLPPR2, PLXNA1, PNKP,
PNO1, PNPLA6, POC1A, POLB, POLD1, POLD2, POLDIP2, POLG, POLR1A, POLR2E, POLR3D, POLR3E, POLR3H, POLRMT, POM121C, POMGNT1, POMGNT2, POMT2, POR, PPAN, PPM1F, PPM1G, PPP1R12C, PPP1R14B, PPP1R37,
PPP2R1A, PPP5C, PPP6R1, PRAF2, PRCC, PREB, PRELID1, PRICKLE3, PRKACA, PRMT1, PRPF19, PRPF31, PRR14, PRRC2A, PSKH1, PSMB5, PSMB6, PSMC3, PSMC3IP, PSMC4, PSMC5, PSMD1, PSMD2, PSMD3, PSMD8,
PSMD9, PSME3, PTBP1, PTDSS2, PTGES2, PTPN23, PUF60, PUS1, PYCR2, PYCR3, PYURF, QSOX2, R3HCC1, R3HDM4, RAB11FIP3, RAB1B, RAB35, RAB5IF, RABL6, RAD23A, RAI1, RANBP3, RANGAP1, RAVER1, RBM15B,
RBM42, RCC1L, RELL2, REPIN1, REXO1, REXO4, RIC8A, RILPL1, RIN1, RIOX1, RMND5B, RNASEH1, RNF123, RNF126, RNF216, RNF220, RNF40, RNH1, RNPEPL1, RNPS1, ROM1, RPS19BP1, RPS6KA4, RPTOR, RPUSD1,
RRAGA, RRP1, RRP1B, RRP8, RRP9, RRS1, RTL6, RTL8B, RUVBL2, SAC3D1, SAE1, SAMD1, SAMD4B, SART1, SBF1, SBNO2, SCAF1, SCAMP2, SCAMP4, SCAND1, SCAP, SCFD2, SCRIB, SCYL1, SDF2L1,
SDF4, SEC13, SEC16A, SEC61A1, SELENOH, SELENON, SENP3, SEPTIN9, SERPINH1, SETD1A, SETD1B, SF3B3, SF3B4, SGTA, SH3GL1, SHC1, SHISA5, SHKBP1, SIGMAR1, SIPA1L3, SIRT6, SLC25A22, SLC25A39, SLC25A6, SLC27A4,
SLC2A8, SLC35A4, SLC35C1, SLC35E4, SLC38A10, SLC38A12, SLC38A7, SLC39A1, SLC39A13, SLC39A3, SLC48A1, SLC4A2, SLC52A2, SLC5A6, SLC9A1, SLX9, SMARCA4, SMARCB1, SMARCD1, SMG5, SMG9, SMIM12, SMPD4, SMYD5, SNAPC2,
SNF8, SNRPA, SNX11, SNX17, SPAG16, SPECC1L, SPHK2, SPINDOC, SPOUT1, SPRYD3, SRCAP, SRM, SRRT, SSBP4, SSNA1, SSRP1, ST3GAL2, ST6GALNAC4, STIP1, STK11, STK25, STK32C, STK40, STRN4, STUB1,
SURF4, SURF6, SYDE1, SYF2, SYVN1, SZRD1, TADA3, TAF6, TAOK2, TBC1D10B, TBC1D13, TBC1D9B, TBCB, TBL3, TCF3, TCOF1, TEAD2, TECPR2, TESK1, TEX261, TFE3, TFPT, THAP4, THOP1, TIGD5,
TIMM13, TIMM22, TIMM29, TIMM44, TIMM50, TJAP1, TLN1, TLNRD1, TM9SF1, TM9SF4, TMEM115, TMEM127, TMEM147, TMEM150A, TMEM184B, TMEM198, TMEM201, TMEM214, TMEM250, TMEM43, TMEM94, TNFRSF1A, TNIP2, TNPO2, TNRC18,
TOLLIP, TOMM40, TOMM40L, TPD52L2, TPGS1, TPRA1, TRAF3, TRAF7, TRAPPC14, TRIM11, TRIM28, TRIM47, TRIM8, TRIR, TRMT1, TRMT61A, TRUB2, TSEN34, TSPAN17, TSR1, TSR3, TSSC4, TTC38, TTL, TTLL11,
TTLL12, TUBG1, TUFM, TUSC1, TUSC2, TWNK, TXLNA, U2AF2, UBA1, UBALD1, UBE2I, UBE2J2, UBE2L3, UBE2M, UBE3C, UBFD1, UBIAD1, UBQLN4, UCP3, UFSP1, UIMC1, UNC45A, UPF1, URB1, URB2,
URGCP, URM1, USB1, USP5, UTP4, VAC14, VARS1, VCP, VPS16, VPS37C, WDR13, WDR18, WDR24, WDR3, WDR4, WDR46, WDR5, WDR55, WHR1, WRAP53, YDJC, YIF1A, YIPF2, YKT6, ZBED4,
ZBTB17, ZBTB42, ZBTB45, ZBTB47, ZBTB7A, ZC3H18, ZC3H3, ZC3H7B, ZDHHC16, ZDHHC24, ZDHHC8, ZFAT, ZFP41, ZGPAT, ZMIZ1, ZMYND19, ZNF142, ZNF219, ZNF277, ZNF319, ZNF35, ZNF428, ZNF48, ZNF513, ZNF574,
ZNF576, ZNF579, ZNF580, ZNF592, ZNF598, ZNF628, ZNF629, ZNF653, ZNF668, ZNF672, ZNF696, ZNF71, ZNF746, ZNF764, ZNF768, ZNF777, ZNF787, ZNF865, ZNHIT2, ZNRD2, ZPR1, ZSWIM8

Transcription factor: WIZ (WIZ zinc finger)
